Organism: Gallus gallus
Source: Gene Ontology annotations
Aspect: biological process
Evidence codes: IEA electronic annotation

Genes annotated directly (1):
- COLGALT1 (collagen beta(1-O)galactosyltransferase 1): involved in, IEA

GO term: protein O-linked glycosylation via galactose
A glycoprotein biosynthetic process starting with the covalent linkage of galactose via a beta-glycosidic bond to the oxygen atom of the hydroxyl group of a hydroxyproline, a hydroxylysine, a serine or a threonine in a protein, which can be further elongated with the sequential addition of sugar units resulting in the formation of a protein O-linked glycan. Hydroxylysine modification occurs in the endoplasmic reticulum and is predominantly found in collagen. Hydroxyproline modification occurs in the Golgi and is found only in plant proteins.
Identifier: GO:0180062
Parent terms: is a protein O-linked glycosylation
